microRNA set: growing cell tip (GO:0035838)
Species: Mus musculus
Database: miEAA, GO Annotations indirect mature

microRNAs (3):
mmu-miR-181a-5p, mmu-miR-301b-3p, mmu-miR-15a-5p
